cellular response to angiotensin
Homo sapiens, Harmonizome dataset GO Biological Process Annotations 2023

Link: http://amigo.geneontology.org/amigo/term/GO_1904385
Set type: biological process
Association: gene-biological process associations from curated gene annotations
Measurement: association by literature curation

Genes (8):
- AGTR1 (angiotensin II receptor type 1)
- RELA (RELA proto-oncogene, NF-kB subunit)
- SLC30A10 (solute carrier family 30 member 10)
- CA2 (carbonic anhydrase 2)
- NFKB1 (nuclear factor kappa B subunit 1)
- AHCYL1 (adenosylhomocysteinase like 1)
- CAMK2A (calcium/calmodulin dependent protein kinase II alpha)
- PRKCD (protein kinase C delta)
